COPS6
Homo sapiens, Enrichr library BioPlex 2017

Set type: proteins that physically interact with the named protein or belong to its complex
Resource: http://bioplex.hms.harvard.edu/

Genes (32):
- COPS8 (COP9 signalosome subunit 8)
- BTBD1 (BTB domain containing 1)
- CUL2 (cullin 2)
- DDB2 (damage specific DNA binding protein 2)
- KLHL10 (kelch like family member 10)
- COPS7A (COP9 signalosome subunit 7A)
- GPS1 (G protein pathway suppressor 1)
- CUL3 (cullin 3)
- CUL4A (cullin 4A)
- LRR1 (leucine rich repeat protein 1)
- FBXO17 (F-box protein 17)
- RHOBTB1 (Rho related BTB domain containing 1)
- DENR (density regulated re-initiation and release factor)
- DET1 (DET1 partner of COP1 E3 ubiquitin ligase)
- COPS4 (COP9 signalosome subunit 4)
- COPS3 (COP9 signalosome subunit 3)
- FBXL14 (F-box and leucine rich repeat protein 14)
- KLHDC3 (kelch domain containing 3)
- SYCE3 (synaptonemal complex central element protein 3)
- DCAF4 (DDB1 and CUL4 associated factor 4)
- FBXL5 (F-box and leucine rich repeat protein 5)
- BTBD2 (BTB domain containing 2)
- CUL4B (cullin 4B)
- COPS5 (COP9 signalosome subunit 5)
- DCAF11 (DDB1 and CUL4 associated factor 11)
- APBB3 (amyloid beta precursor protein binding family B member 3)
- UBE2M (ubiquitin conjugating enzyme E2 M)
- FEM1B (fem-1 homolog B)
- FBXO7 (F-box protein 7)
- COPS2 (COP9 signalosome subunit 2)
- SKP2 (S-phase kinase associated protein 2)
- COPS7B (COP9 signalosome subunit 7B)
